Organism: Homo sapiens
Source: miEAA, miRPathDB GO Molecular function mature

microRNAs (2):
hsa-miR-100-5p, hsa-miR-125a-5p

microRNA set: rDNA binding
